negative regulation of double-strand break repair via nonhomologous end joining
Xenopus tropicalis, Gene Ontology annotations

Any process that stops, prevents or reduces the frequency, rate or extent of double-strand break repair via nonhomologous end joining.

Identifier: GO:2001033
Synonyms: negative regulation of NHEJ
Parent terms: is a negative regulation of double-strand break repair; is a regulation of double-strand break repair via nonhomologous end joining
Regulates: negatively regulates double-strand break repair via nonhomologous end joining
Aspect: biological process
Evidence codes: IEA electronic annotation

Genes annotated directly (1):
- cyren (cell cycle regulator of NHEJ): acts upstream of or within, IEA
